protein kinase binding (GO:0019901)
Caenorhabditis elegans, WormEnrichr library Coexpression Predicted GO Molecular Function 2018

Set type: genes predicted for the term from their co-expression with genes already linked to it

Genes (130):
aat-3, aex-3, ags-3, alr-1, ark-1, atgp-1, B0198.3, C17H11.6, C24A8.6, camt-1, cbp-1, cca-1, cfi-1, che-3, ckk-1, ckr-2, clip-1, cpna-5, csnk-1, cst-2, daf-19, daf-3, daf-4, dep-1, dgk-1,
dlg-1, dop-5, dsh-1, ebax-1, egl-19, egl-27, egl-30, egl-44, epc-1, exc-7, F10E7.9, F47G4.4, gap-2, gar-3, gbb-1, gid-2, gpa-7, gpcp-1, hda-4, hif-1, inx-1, inx-10, inx-6, jmjd-3.1, jnk-1,
kin-29, klc-2, kpc-1, ksr-1, ldb-1, let-526, lgl-1, lin-14, lin-17, lin-28, lit-1, lrk-1, M03C11.1, madd-2, magi-1, mapk-15, mbk-2, mdt-15, mig-10, mnk-1, myrf-2, nhr-3, nsy-1, ogt-1, pac-1,
pef-1, pha-4, pitp-1, pkc-1, pkn-1, plc-1, plx-1, pmk-2, pros-1, ptp-3, rgs-1, rin-1, rpm-1, sad-1, scpl-3, sea-2, sek-1, sem-4, ser-3, set-16, slo-1, sma-9, snx-27, sor-1, sup-12,
syd-1, syd-2, syd-9, syg-2, T04C9.1, tpa-1, trk-1, ttx-1, ttyh-1, tub-2, unc-10, unc-103, unc-13, unc-14, unc-16, unc-2, unc-36, unc-51, unc-53, unc-73, unc-80, unc-9, unc-94, vab-1, vab-15,
vhp-1, wnk-1, Y67D8C.9, zfh-2, zfp-1
